panic disorder
Homo sapiens, Rat Genome Database disease ontology annotations

An anxiety disorder that is characterized by unexpected and repeated episodes of intense fear accompanied by physical symptoms that may include chest pain, heart palpitations, shortness of breath, dizziness, or abdominal distress.

Identifier: DOID:594
Synonyms: panic anxiety syndrome; Panic Attack; Panic Attacks; Panic Disorders
Parent terms: is a anxiety disorder
Evidence codes: EXP inferred from experiment; IAGP association of genotype and phenotype; IEA electronic annotation; ISO sequence orthology

Genes annotated directly (17):
- ADORA1 (adenosine A1 receptor): IEA from GAD PMID:15118671
- ADORA2A (adenosine A2a receptor): EXP from CTD PMID:12825092
- ADRA2A (adrenoceptor alpha 2A): EXP from CTD PMID:14656453
- ATAD3A (ATPase family AAA domain containing 3A): IAGP from ClinVar PMID:25741868
- CCKBR (cholecystokinin B receptor): EXP from CTD PMID:8878350; IAGP PMID:15354400
- COMT (catechol-O-methyltransferase): IAGP from ClinVar PMID:25741868; IAGP from ClinVar PMID:28492532
- CRH (corticotropin releasing hormone): IAGP PMID:14675801
- HTR1A (5-hydroxytryptamine receptor 1A): IAGP PMID:20817074; ISO PMID:21421022
- INS (insulin): EXP from CTD PMID:12073167
- MANEA (mannosidase endo-alpha): susceptibility, IAGP PMID:24473444
- MAOA (monoamine oxidase A): IAGP PMID:15670397
- MBL2 (mannose binding lectin 2): susceptibility, IAGP PMID:24856568
- NPS (neuropeptide S): IAGP PMID:20705147
- NPSR1 (neuropeptide S receptor 1): IAGP PMID:20705147
- SLC20A2 (solute carrier family 20 member 2): IAGP from ClinVar PMID:25741868
- SLC25A42 (solute carrier family 25 member 42): IAGP from ClinVar PMID:25741868
- TPH2 (tryptophan hydroxylase 2): ISO PMID:22511363 | susceptibility, IAGP PMID:17123728
